Gene list: TG(22:2(13Z,16Z)/20:5(5Z,8Z,11Z,14Z,17Z)/22:5(7Z,10Z,13Z,16Z,19Z))
Species: Homo sapiens
Database: Harmonizome dataset HMDB Metabolites of Enzymes
Link: http://www.hmdb.ca/metabolites/HMDB54608
Set type: metabolite
Association: protein-metabolite associations by manual literature curation
Measurement: association by literature curation

Genes (34):
APOA4, CD36, MOGAT2, MTTP, LIPF, SLC27A1, APOE, LIPG, MOGAT3, PNLIP, DGAT2, CPT1B, DGAT1, LIPE, APOB, PNPLA4, PNLIPRP2, LIPA, P4HB, MOGAT1, CETP, CPT2, PNLIPRP1, PLB1, LPL,
PNPLA3, CES1, CPT1A, APOC3, LIPC, APOA1, MGLL, CEL, APOA5
